Kinase: PBK (PDZ binding kinase)
Organism: Homo sapiens
Source: PTMsigDB
Category: kinase substrate sites from in vitro kinase-to-phosphosite screens

Substrates and sites (27):
- ZC3H15 (zinc finger CCCH-type containing 15): T345
- CKB (creatine kinase B): T322
- CTCF (CCCTC-binding factor): T46
- PA2G4 (proliferation-associated 2G4): T377
- YBX3 (Y-box binding protein 3): T158
- NPM1 (nucleophosmin 1): T250
- RPL23A (ribosomal protein L23a): T42
- TPI1 (triosephosphate isomerase 1): T173
- XRCC6 (X-ray repair cross complementing 6): S306; T307
- GEMIN5 (gem nuclear organelle associated protein 5): S847
- EIF3A (eukaryotic translation initiation factor 3 subunit A): T1372
- HMGB1 (high mobility group box 1): T22
- RPS28 (ribosomal protein S28): T21
- ZNF143 (zinc finger protein 143): T321
- LARP1 (La ribonucleoprotein 1, translational regulator): T670
- HNRNPU (heterogeneous nuclear ribonucleoprotein U): T535; T563
- VEZF1 (vascular endothelial zinc finger 1): S197
- PBK (PDZ binding kinase): S110; S32
- CAT (catalase): S515; T511
- TUBB (tubulin beta class I): T55
- ANXA5 (annexin A5): T111
- RPS20 (ribosomal protein S20): T6
- SF3B1 (splicing factor 3b subunit 1): T203
- PPP1R12A (protein phosphatase 1 regulatory subunit 12A): T637; T641
- ZBTB7B (zinc finger and BTB domain containing 7B): T369
- PNPO (pyridoxamine 5'-phosphate oxidase): T220
- HSPA8 (heat shock protein family A (Hsp70) member 8): T222
